Organism: Bos taurus
Source: Gene Ontology annotations
Aspect: molecular function
Evidence codes: IEA electronic annotation

Genes annotated directly (1):
- ECHS1 (enoyl-CoA hydratase, short chain 1): enables, IEA

GO term: 3-hydroxypropionyl-CoA dehydratase activity
Catalysis of the reaction: 3-hydroxypropionyl-CoA = acryloyl-CoA + H2O.
Identifier: GO:0043956
Synonyms: 3-hydroxy propionyl-CoA dehydratase activity
Parent terms: is a enoyl-CoA hydratase activity
